membrane
Aspergillus nidulans FGSC A4, Gene Ontology annotations

A lipid bilayer along with all the proteins and protein complexes embedded in it and attached to it.

Identifier: GO:0016020
Parent terms: is a cellular anatomical structure
Child terms with annotated genes: prospore membrane (10); plasma membrane (546); clathrin-coated pit (6); outer membrane (59); extrinsic component of membrane (16); organelle membrane (812); nuclear outer membrane-endoplasmic reticulum membrane network (247); coated membrane (29); side of membrane (23); plasma membrane region (5); membrane protein complex (279); membrane microdomain (6)
Aspect: cellular component
Further genes annotated only to more specific terms: 731
Evidence codes: IBA biological aspect of ancestor; IDA direct assay; IEA electronic annotation

Genes annotated directly (5):
- ANIA_03729 (1,3-beta-D-glucan synthase): located in, IDA PMID:8755864; IEA
- ANIA_03927 (inositol phosphosphingolipid phospholipase): is active in, IBA; IEA | located in, IEA
- ANIA_05660 (protein wscA): located in, IDA PMID:21926329; IEA
- chsB (chitin synthase class II): located in, IDA PMID:9141670
- kexB (kexin KEX2): located in, IEA | is active in, IEA

Genes annotated directly: located in, IEA (964):
ANIA_06506, ANIA_02556, ANIA_08760, ANIA_03658, ANIA_10975, ANIA_06622, ANIA_08184, ANIA_02726, ANIA_07270, ANIA_01876, ANIA_01579, ANIA_06415, nte1, ANIA_07172, ANIA_08959, ANIA_08907, ANIA_10630, ausI, ANIA_07392, ANIA_08538, ANIA_06073, ANIA_05668, ANIA_10172, ANIA_05083, ANIA_00171,
ANIA_00229, ANIA_07167, ANIA_01247, ANIA_06400, ANIA_03011, ANIA_00405, ANIA_05692, ANIA_10389, ANIA_04772, ANIA_09306, ANIA_05788, zrfA, gprC, ANIA_02287, ANIA_08971, ANIA_05636, mirA, ANIA_00218, ANIA_04477, ANIA_06468, ANIA_05153, ANIA_06254, ANIA_03692, AN10929, ANIA_07304,
ANIA_01525, ANIA_07721, ANIA_02108, ANIA_09405, ANIA_06782, ANIA_09290, pmcA, ANID_20015, ANIA_02916, ANIA_02477, ANIA_04962, AN2204, gpgA, ANIA_09374, pmt2, ANIA_02864, ANIA_10950, ANIA_11103, ANIA_01738, ANIA_03247, ANIA_10876, ANIA_02643, ANIA_05035, ANIA_02798, ANIA_07518,
ANIA_00489, ANIA_07463, ANIA_11192, ANIA_11215, ANIA_06779, ANIA_02822, ANIA_03081, ANIA_09313, ANIA_10958, ANIA_04313, ANIA_04817, ANID_20019, ANIA_10041, ANIA_08813, ANIA_07425, ANIA_07272, ANIA_05132, ANIA_05103, ANIA_10292, nopA, ANIA_05688, ANIA_05909, ANIA_04589, pex1, ANIA_00852,
ANIA_07774, ANIA_01540, ANIA_03256, ANIA_06731, ANIA_07790, ANIA_00178, ANIA_11208, ANIA_10611, ANIA_00698, ANIA_00066, ANIA_03594, ANIA_07779, ANIA_10056, ANIA_01396, ANIA_04028, ANIA_06940, ANIA_10669, uapC, ANIA_04213, ANIA_11332, ANIA_08785, rasB, ANIA_06481, mvp1, ANIA_08085,
ANIA_03281, ANIA_05710, ANIA_01148, ANIA_01290, ANIA_07150, ANIA_04071, ANIA_10711, ANIA_07243, ANIA_07562, ANIA_01269, ANIA_08903, ANIA_07250, ANIA_09379, ANIA_01973, ANIA_06546, ANIA_04253, ANIA_10823, ANIA_00789, ANIA_00616, ANIA_08812, ANIA_09387, ANIA_08127, ANIA_09490, hmt1, ANIA_07826,
ANIA_01229, ANIA_08083, ANIA_04683, erg4A, ANIA_08122, ANIA_04352, fcyB, ANIA_02342, ANIA_07351, ANIA_01359, ANIA_07673, ANIA_07797, ANIA_02962, ANIA_07702, ANIA_02132, ANIA_07510, ANIA_06909, ANIA_01465, ANIA_10097, ANIA_03352, ANIA_00201, pmt4, ANIA_07661, ANIA_06544, ANIA_11079,
ANIA_09199, ANIA_04150, ANID_20007, ANIA_07775, ANIA_08966, ANIA_03395, ANIA_04565, ANIA_03508, ANIA_08344, ANIA_11303, ANIA_06623, alnC, ANIA_05590, ANIA_07557, lcl3, ANIA_10724, ANIA_08194, mrsA, ANIA_02289, ANIA_10905, ANIA_03988, ANIA_03125, ANIA_02169, ANIA_06807, ANIA_05195,
ANIA_09496, ANIA_09007, ANIA_08499, ANIA_10332, ANIA_10318, ANIA_06418, ANIA_02386, ANIA_07295, ANIA_08150, ANIA_04955, ANIA_04131, sec17, ANIA_06412, ANIA_10666, ANID_20008, ANIA_04886, ANIA_01117, ANIA_05553, ANIA_04640, ANIA_10032, ANIA_08069, ANIA_07729, ausL, ANIA_06689, ecm33,
ANIA_00830, ANIA_05457, ANIA_06986, ANIA_02560, stcL, ANIA_00382, ANIA_00015, ANIA_04685, ANIA_02326, ANIA_02669, ANIA_01515, ANIA_02215, ANIA_02934, ANIA_06088, ANIA_03915, ANIA_01240, ANIA_00896, ANIA_03509, ANIA_06255, ANIA_01256, ANIA_08338, ANIA_10203, ANIA_09133, ANIA_05350, ANIA_06626,
ANIA_02333, ANIA_06928, ANIA_06960, ANIA_02596, ANIA_03576, ANIA_00856, ANIA_01683, ANIA_01785, apsA, ausM, ANIA_07536, ANIA_10972, ANIA_06387, ANIA_00731, ANIA_08627, ANIA_05720, ANIA_06429, ANIA_10247, ANIA_04991, ANIA_09382, ANIA_00606, ANIA_03383, ANIA_10902, ANIA_08104, ANIA_03041,
ANIA_08290, ANIA_06115, ANIA_01572, ANIA_04446, ANIA_10321, ANIA_03157, pmcC, ANIA_00771, ANIA_06465, ANIA_06268, ANIA_08309, ANIA_01651, ANIA_06216, ANIA_00528, ANIA_02043, ANIA_06593, ANIA_07317, ANIA_01331, ANIA_03408, ANIA_07066, ANIA_03270, erg4, AN10522, chsD, ANIA_09111,
ANIA_00469, ANIA_01133, ANIA_00981, cch1, ANIA_00773, ANIA_00372, ANIA_02562, ANIA_08171, ANIA_00948, ANIA_09070, ANIA_08941, ANIA_04135, mcd4, ANIA_03209, ANIA_09036, ANIA_01702, amcA, ANIA_09069, ANIA_06614, ANIA_00217, ANIA_02841, ANIA_03254, ANIA_10770, ANIA_05801, pmp47,
ANIA_06419, ANIA_06949, cox5b, ANIA_07377, preA, optB, cdc42, ANIA_06027, ANIA_08647, ANIA_01933, ANIA_06436, ANIA_04020, ANIA_06139, ANIA_02863, ANIA_08422, ANIA_03489, ANIA_02040, ANIA_06597, ANIA_03979, ANIA_07395, ANIA_02096, ANIA_02309, ANIA_02880, ANIA_05298, ANIA_08437,
ANIA_01073, ANIA_08130, alcS, ANIA_10410, ANIA_10445, ANIA_03922, ANIA_10152, ANIA_03231, ANIA_06413, ANIA_08957, ANIA_08139, ANIA_02575, ANIA_02288, rho2, erg9, ANIA_04098, ANIA_05549, ANIA_08459, ANIA_08512, ANIA_08610, ANIA_04405, ANIA_03257, ANIA_06774, ANIA_03412, ANIA_10033,
stcO, ANIA_10954, ANIA_05765, ANIA_07902, ANIA_01076, ANIA_01526, ANIA_07955, ANIA_01796, ANIA_06375, ANIA_06417, ANIA_06053, ANID_20017, ANIA_08095, ANIA_07179, ANIA_04332, ANIA_04124, ausR, ANIA_00500, ANIA_02053, ANIA_02461, cox15, ausB, ANIA_07671, ANIA_06700, gwt1,
ANIA_07535, ANIA_00890, ANIA_05639, ANIA_02598, ANIA_02464, asqG, ANIA_03141, ANID_20002, ANIA_02783, pex13, ANIA_07676, ANIA_06946, ANIA_06158, ANIA_07683, ANIA_10018, ANIA_09393, sur2, ANIA_10676, ANIA_09275, ANIA_06136, ANIA_04241, ANIA_00471, ANIA_05926, ANIA_05862, ANIA_00208,
ANIA_05850, ANIA_02282, ANIA_08943, ANIA_01658, ANID_20014, ANIA_06112, ANIA_01423, ANIA_05915, alnF, ANIA_04144, ANIA_05821, pxa1, cds1, afoD, ANIA_07724, atm1, optF, ANIA_09266, ANIA_03036, ANIA_09300, ANIA_11016, tlgB, ANIA_07200, ANIA_02977, ANIA_02746,
ANIA_05588, AN4452-1, ANIA_03163, ANIA_03886, ANIA_09023, ANIA_06071, ireA, ANIA_08334, ANIA_06452, pex6, ANIA_00571, ANIA_06381, ANIA_07165, atrB, ANIA_02683, ANIA_11120, ANIA_01372, ANIA_01975, ANIA_10319, ANIA_04912, ANIA_01472, ANIA_05559, ANIA_08179, ANIA_06277, ANIA_07936,
ANIA_04337, ANIA_08340, ANIA_06845, ANIA_06220, ANIA_08117, ANIA_10343, ANIA_07225, afoB, ANIA_00547, ANIA_05275, ANIA_03249, ANIA_05369, ANIA_06095, ANIA_03253, ANIA_10686, ANIA_05970, ANIA_08278, ANIA_11011, ANIA_11159, ANIA_01721, ANIA_00836, ANIA_04753, ANIA_10861, ANIA_00782, ANIA_01427,
AN0408, ANIA_07879, ANIA_08623, ANIA_10825, ANIA_04814, ANIA_08507, atrA, ANIA_08578, ANIA_02531, ANIA_02260, ANIA_05943, ANIA_07958, ANIA_01258, preB, ANIA_10259, ANIA_04152, ANIA_10952, ANIA_08316, ANIA_10804, ANIA_02649, ANIA_07173, ANIA_08789, ANIA_01297, rasA, ANIA_05088,
ANIA_11144, ANIA_06973, ANIA_02699, ANIA_07138, ANIA_02173, ANIA_03264, ANIA_02015, ANIA_05394, ANIA_10878, ANIA_01794, ANIA_01014, ANIA_06769, ANIA_03497, ANIA_06642, ANIA_04250, ANIA_05724, ANIA_11365, ANIA_04017, ANIA_01917, ANIA_10604, ANIA_01455, ANIA_04478, ANIA_00366, ANIA_05606, ANIA_01181,
ANIA_10949, ANIA_07390, ANIA_07618, ANIA_00870, ANIA_04526, ANIA_01048, erg1, ANIA_04904, ANIA_07571, ANIA_10115, ANIA_09272, ANIA_05284, ANIA_02830, pmcB, ANIA_00777, ANIA_04388, ANIA_10779, ANIA_04824, ANIA_01920, ANIA_04481, ANIA_05312, ANIA_03398, ANIA_01593, ANIA_10022, ANIA_09441,
acpA, ANIA_07472, azgA, apdB, ANIA_08274, ANIA_00983, ANIA_03472, ANIA_00913, ANIA_05847, ANIA_06534, ANIA_08474, ANIA_08786, zrfB, ANIA_07211, ANIA_02840, ANIA_05868, ANIA_03722, ANIA_05370, ANIA_00418, ANIA_03020, ANIA_04836, ANIA_09460, ANIA_01713, ANIA_02210, ANIA_04528,
ANIA_04941, ANIA_03826, ANIA_00332, ANIA_08262, ANIA_08983, ANIA_08380, ANIA_04633, ANIA_07523, ANIA_02488, ANIA_08661, ANIA_04315, tcsB, ANIA_04103, ANIA_08915, ANIA_02567, ANIA_00857, ANIA_01243, ANIA_00225, ANIA_10062, ANIA_10357, ANIA_03160, ausN, ANIA_07406, ausY, ANIA_04311,
ANIA_01174, ANIA_01608, ANIA_08990, ANIA_06477, ANIA_06927, ANIA_00252, ANIA_03149, ANIA_01969, ANIA_08911, ANIA_08029, ANIA_04846, ANIA_05127, ANIA_02675, ANIA_06047, ANIA_02738, ANIA_01839, ANIA_09344, ANIA_00660, ANIA_04733, ANIA_04224, ANIA_08100, ANIA_02707, ANIA_08854, ANIA_10920, ANIA_05856,
ANIA_10136, ANIA_06328, ANIA_06059, ANIA_07772, ausC, ANIA_10563, ANIA_03086, ANIA_08283, ANIA_00357, ANIA_10369, ANIA_06270, ANIA_07771, ANIA_06871, ANIA_02337, ANIA_01317, ANIA_10439, ANIA_03781, ANIA_03237, ANIA_05236, ANIA_08934, ANIA_06520, ANIA_10886, ANIA_07373, ANIA_00918, ANIA_02573,
ANIA_05187, ANIA_00909, ANIA_06019, ANIA_08793, nikA, ANIA_11057, ANIA_02312, ANIA_05356, ANIA_05656, ANIA_08070, ANIA_08229, ANIA_00338, ANIA_02308, ANIA_04628, ivoC, ANIA_08219, ANIA_10229, ANIA_04119, crnA, alnG, ANIA_05069, zrfC, ANIA_04066, ANIA_00032, ANIA_02827,
B2M1L6, ANIA_04510, ANIA_08495, zrfD, ANIA_05763, ANIA_06049, ANIA_06924, ANIA_03061, ANIA_06740, ANIA_03434, ANIA_00970, ANIA_03888, ANIA_06703, ANIA_08124, ANIA_04101, ANIA_11163, ANIA_10452, ANIA_06329, ANIA_06690, ANIA_06435, uapA, vac8, ANIA_10982, ANIA_03143, ANIA_06580,
ANIA_10782, ANIA_11037, ANIA_08890, ANIA_05000, ANIA_06307, ANIA_08198, ANIA_07157, ANIA_01930, ANIA_07877, pigc, ANIA_08769, ANIA_11133, ANIA_03347, ANIA_08659, ANIA_04642, ANIA_02257, ANIA_04932, ANIA_07497, ANIA_07585, ANIA_03479, ANIA_05151, ANIA_00949, ANIA_08018, ANIA_00088, ANIA_07400,
ausG, ANIA_08077, ANIA_10207, ANIA_06087, ANIA_04637, ANIA_08226, pmr1, ANIA_02568, ANIA_02613, ANIA_01628, ANIA_10221, ANIA_06787, ANIA_07093, ANIA_03510, ANIA_05140, atrR, ANIA_01786, ANIA_11092, ANIA_01647, ANIA_07677, ANIA_06458, ANIA_06651, ANIA_08488, ANIA_00754, ANIA_05664,
ANIA_04387, ANIA_10951, ANIA_08984, ANIA_10581, rbd2, ANIA_07302, ANIA_03638, ANIA_01901, ANIA_06942, ANIA_06485, ANIA_07232, ANIA_02587, ANIA_01037, ANIA_07602, ANIA_08366, ANIA_11211, phb1, ANIA_00399, ANIA_08726, ANIA_00819, erg5, ANIA_05283, ANIA_02982, ANIA_03665, ANIA_07466,
ANIA_08311, ANIA_07679, ANIA_06162, ANIA_02249, ANIA_05347, ANIA_03884, ANIA_04951, ANIA_00623, ANIA_05633, ANIA_07287, ANIA_03225, ANIA_07881, ANIA_05682, mirB, ANIA_08390, ANIA_08892, ANIA_10166, ANIA_02940, ANIA_02023, sec11, ANIA_08956, ANIA_03345, ANIA_03952, ANIA_02651, ANIA_06107,
ANIA_11138, ANIA_08142, ANIA_02708, ANIA_03439, ANIA_04778, ANIA_07796, ANIA_04402, ANIA_09472, ANIA_10367, ANIA_05935, ANIA_04019, ANIA_00346, ANIA_03228, ANIA_09333, ANIA_01598, ANIA_09291, ANIA_08144, gpi14, ANIA_06783, ANIA_04643, ANIA_00209, ANIA_04859, ANIA_07258, ANIA_11226, ANIA_03985,
ANIA_08548, ANIA_02358, ANIA_03696, ANIA_10820, ANIA_08951, ANIA_04995, ANIA_09494, ANIA_01631, ANIA_05628, ANIA_01283, ANIA_09444, ANIA_05059, pfa5, ANIA_07375, ANIA_00318, ANIA_00276, ANIA_10701, ANIA_05100, ANIA_08536, ANIA_00851, ANIA_11018, ANIA_04463, ANIA_08141, ANIA_01061, ANIA_07777,
pmt1, apdE, ANIA_05703, ANIA_04508, ANIA_10496, tpcL, rhbA, ANIA_08365, ANIA_06311, ANIA_03997, ANIA_09526, ANIA_06287, ANIA_10887, ANIA_08530, ANIA_02011, ANIA_07839, sit2, ANIA_00374, ANIA_11218, ANIA_00760, alnD, ANIA_03241, ANIA_00930, gprD, mirD,
ANIA_03304, ANIA_03813, ANIA_04553, ANID_20012, ANIA_02355, ANIA_08328, ANIA_04749, ANIA_03329, ANIA_01737, ANIA_07359, ANIA_06443, ANIA_01489, ANIA_00042, mirC, ANIA_01557, ANIA_03820, ANIA_06841, rip1, ANIA_02730, ANIA_08250, ANIA_04416, ANIA_04557, ANIA_10286, ANIA_00751, atrF,
ANIA_01612, ANIA_01186, ANIA_03773, ANIA_05493, acrB, ANIA_01154, ANIA_05968, ANIA_08374, ANIA_09165, ANIA_08151, ANIA_08896, ANIA_06868, ANIA_03556, ANIA_06063, cicH, ANIA_05754, utp10, ANIA_06348, erg24B, ANIA_02056, ANIA_05329, ANIA_10036, ANIA_01287, ANIA_02835, ANIA_02591,
cox10, ANIA_11072, ANIA_04684, ANIA_01347, ANIA_04064, ANIA_07967, ANIA_03461, mfs56, ANIA_08273, ANIA_08995, AN3663, ANIA_08416, ANIA_02315, ANIA_04031

Genes annotated directly: is active in, IBA | located in, IEA (291):
ANIA_05263, ANIA_01145, ANIA_06923, ANIA_02614, ANIA_03876, ANIA_03359, mns1B, ANIA_01355, ANIA_09146, ANIA_00993, ANIA_04109, ANIA_08464, ANIA_08423, ANIA_11153, ANIA_02196, ANIA_06848, ANIA_10692, ANIA_05450, ANIA_08084, ANIA_07067, ANIA_00700, ANIA_07443, ANIA_08342, ANIA_09289, ANIA_05650,
ANIA_10303, ANIA_01865, ANIA_01950, ANIA_02465, ANIA_06778, ANIA_01292, ANIA_04211, ANIA_05678, ANIA_12082, ANIA_01110, prnB, ANIA_09033, mfsA, ANIA_01659, ANIA_08112, ANIA_00551, ANIA_01505, ANIA_01681, ANIA_01889, ANIA_05050, ANIA_04148, ANIA_08352, ANIA_06883, vps10, ANIA_01109,
ANIA_04718, ANIA_08889, ANIA_08936, ANIA_06127, ANIA_01185, ANIA_03204, ANIA_00473, ANIA_02601, ANIA_05304, ANIA_08912, ANIA_06601, ANIA_02368, ANIA_04277, ANIA_05049, ANIA_11167, ANIA_06804, ANIA_02045, ANIA_02544, ANIA_08816, ANIA_02823, ANIA_01457, ANIA_06805, ANIA_06442, ANIA_10720, ANIA_00029,
ANIA_05029, atrD, ANIA_04107, ANIA_07344, ANIA_04129, ANIA_03221, ANIA_03088, ANIA_02625, ANIA_05888, fmqE, ANIA_00581, ANIA_07667, ANIA_03207, ANIA_04328, ANIA_00257, ANIA_05323, ANIA_09456, ANIA_07648, ANIA_00497, ANIA_05302, ANIA_08901, ANIA_10891, ANIA_02821, ANIA_03199, atrC,
ANIA_05032, ANIA_00233, ANIA_04106, ANIA_10428, ANIA_02959, ANIA_09294, ANIA_10662, ANIA_08768, ANIA_08864, ANIA_06934, ANIA_02218, ANIA_03733, ANIA_02958, ANIA_02781, ANIA_02831, ANIA_01101, ANIA_09295, ANIA_08318, ANIA_09370, ANIA_04592, ANIA_02401, ANIA_09174, ANIA_07603, qutD, ANIA_07615,
ANIA_06344, ANIA_03195, ANIA_05269, ANIA_08502, ANIA_11029, ANIA_05551, ANIA_05748, ANIA_10845, ANIA_06461, ANIA_10658, ANIA_05743, ANIA_01795, ANIA_03608, ANIA_08444, ANIA_02729, ANIA_00250, ANIA_01797, ANIA_10487, ANIA_11244, ANIA_08814, ANIA_05890, ANIA_03287, ANIA_05917, ANIA_10305, ANIA_06299,
ANIA_08347, ANIA_04266, ANIA_04316, ANIA_06834, ANIA_07088, ANIA_00924, ANIA_01276, ANIA_06757, ANIA_03515, ANIA_09173, ANIA_00614, ANIA_08119, ANIA_04482, ANIA_07119, ANIA_07242, ANIA_10155, ANIA_08972, ANIA_00713, hxt8, ncr1, ANIA_06831, ANIA_09342, mdr2, ANIA_06811, ANIA_07137,
ANIA_08996, ANIA_02321, ANIA_03357, ANIA_09000, ANIA_10812, ANIA_08791, ANIA_03115, ANIA_05596, ANIA_03233, ANIA_10075, ANIA_05194, ANIA_06118, ctpA, ANIA_01577, ANIA_05104, ANID_20005, ANIA_04590, ANIA_07866, ANIA_06369, ANIA_08026, ANIA_02232, ANIA_02475, ANIA_01581, ANIA_08394, ANIA_03566,
ANIA_02814, ANIA_04604, ANIA_05545, ANIA_09392, ANIA_06098, ANIA_01724, ANIA_11116, ANIA_08279, ANIA_02372, ANIA_09184, ANIA_04209, ANIA_00404, ANIA_09336, ANIA_06530, ANIA_05107, ANIA_04097, ANIA_02074, ANIA_03105, ANIA_04288, ANIA_06770, ANIA_08400, ANIA_09280, ANIA_02794, ANIA_08448, ANIA_08467,
ANIA_03836, ANIA_05067, ANIA_09010, ANIA_02584, ANIA_02201, ANIA_00086, ANIA_04649, ANIA_02468, ANIA_03066, ANIA_04091, ANIA_00601, ANIA_00938, ANIA_10862, ANIA_01830, ANIA_07380, ANIA_00811, ANIA_11209, ANIA_02466, ANIA_04621, ANIA_03301, ANIA_01506, ANIA_03220, ANIA_07827, ANIA_07938, ANIA_08737,
ANIA_00063, ANIA_06237, ANIA_02752, ANIA_02974, ANIA_04630, ANIA_08595, ANIA_03990, ANIA_07916, ANIA_01199, ANIA_00501, ANIA_05734, ANIA_02124, ANIA_03117, ANIA_04173, ANIA_01671, ANIA_06454, ANIA_08556, ANIA_03776, ANIA_02665, ANIA_06669, ANIA_07097, ANIA_02585, ANIA_03503, ANIA_03498, ANIA_04428,
ANIA_03210, ANIA_05860, ANIA_02344, ANIA_07027, ANIA_04826, ANIA_04157, ANIA_02656, ANIA_07240, atnC, ANIA_02869, ANIA_05291, ANIA_10267, ANIA_03261, ANIA_06870, ANIA_09169, ANIA_08955

Genes annotated directly: is active in, IBA (74):
- ANIA_00163 (rho GDP-dissociation inhibitor)
- ANIA_00210 (apyrase)
- ANIA_00301 (DUF3712 domain-containing protein)
- ANIA_00417 (protein sec61)
- ANIA_00763 (protein vps3)
- ANIA_00954 (putative heme/steroid binding domain protein)
- ANIA_01082 (guanosine diphosphatase)
- ANIA_01282 (putative Hsc70 cochaperone (SGT))
- ANIA_01309 (uncharacterized protein)
- ANIA_01322 (putative dynamin family GTPase)
- ANIA_01576 (uncharacterized protein)
- ANIA_02679 (DUF3712 domain-containing protein)
- ANIA_02778 (cytochrome b5-like heme/steroid binding domain-containing protein)
- ANIA_02877 (OSBP family protein)
- ANIA_03003 (putative endosome-associated ubiquitin isopeptidase (AmsH))
- ANIA_03147 (GLTP domain-containing protein)
- ANIA_03318 (uncharacterized protein)
- ANIA_03452 (putative oxysterol binding protein (Orp8))
- ANIA_03528 (SNG1 family protein)
- ANIA_03582 (uncharacterized protein)
- ANIA_03661 (putative toxin biosynthesis protein)
- ANIA_03807 (OSBP family protein)
- ANIA_03898 (DUF3712 domain-containing protein)
- ANIA_04329 (putative progesterone binding protein)
- ANIA_04408 (uncharacterized protein)
- ANIA_04531 (alpha/beta fold hydrolase)
- ANIA_04556 (DUF1295 domain protein)
- ANIA_04709 (phosphatidylinositol 3-kinase VPS34)
- ANIA_04939 (cytochrome b5-like heme/steroid binding domain-containing protein)
- ANIA_05183 (alpha/beta hydrolase)
- ANIA_05197 (EF hand domain protein)
- ANIA_05327 (dynamin family protein)
- ANIA_05367 (uncharacterized protein)
- ANIA_05402 (uncharacterized protein)
- ANIA_05463 (uncharacterized protein)
- ANIA_05556 (uncharacterized protein)
- ANIA_05644 (hexadecenal dehydrogenase)
- ANIA_05776 (WW domain protein)
- ANIA_05828 (cytochrome b5-like heme/steroid binding domain-containing protein)
- ANIA_05880 (H(+)-transporting V1 sector ATPase subunit F)
- ANIA_06766 (uncharacterized protein)
- ANIA_07147 (putative MFS transporter)
- ANIA_07149 (SNG1 family protein)
- ANIA_07292 (alpha/beta fold hydrolase)
- ANIA_07457 (STIMATE family protein)
- ANIA_07745 (phosphatase family protein)
- ANIA_08023 (dynamin-like GTPase VPS1)
- ANIA_08025 (alpha/beta hydrolase)
- ANIA_08053 (putative inositol polyphosphate phosphatase)
- ANIA_08280 (medium-chain fatty acid-CoA ligase faaB)
- ANIA_08288 (SacI domain and endonuclease/exonuclease/phosphatase family protein)
- ANIA_08420 (cytochrome b5-like heme/steroid binding domain-containing protein)
- ANIA_08806 (putative ceramide glucosyltransferase)
- ANIA_08809 (Hid1 family protein)
- ANIA_08810 (uncharacterized protein)
- ANIA_08862 (myosin 2)
- ANIA_08874 (dynamin-related GTPase DNM1)
- ANIA_08967 (FAD-binding oxidoreductase)
- ANIA_08985 (aldehyde dehydrogenase family protein)
- ANIA_09205 (uncharacterized protein)
- ANIA_09209 (uncharacterized protein)
- ANIA_09241 (uncharacterized protein)
- ANIA_09466 (uncharacterized protein)
- ANIA_10035 (uncharacterized protein)
- ANIA_10377 (choline transporter-like family protein)
- ANIA_10691 (putative dynamin GTPase)
- ANIA_10747 (putative Patatin-like serine hydrolase)
- ANIA_11023 (putative inositol 5-phosphatase)
- ANIA_11075 (uncharacterized protein)
- ANIA_11196 (MFS transporter)
- atg15 (triglyceride lipase ATG15)
- bipA (Hsp70 family chaperone bipA)
- hxnP
- pst2 (putative NADH-quinone oxidoreductase Pst2)
